Rnd3
Mus musculus, miEAA, NPInter mature

microRNAs (4):
- mmu-miR-26b-3p
- mmu-miR-501-3p
- mmu-miR-6240
- mmu-miR-880-3p
